# Pierpont syndrome

Organism: Homo sapiens
Source: Orphanet rare diseases and associated genes

A rare multiple congenital anomalies/dysmorphic syndrome characterized by axial hypotonia after birth, prolonged feeding difficulties, moderate to severe global developmental delay, seizures (in particular absence seizures), fetal digital pads, distinctive plantar fat pads anteromedial to the heels, and deep palmar and plantar grooves. Over time, fat pads may become less prominent and disappear. Distinct craniofacial dysmorphic features include a broad face with high forehead, high anterior hairline, narrow palpebral fissures that take on a crescent moon shape when smiling, broad nasal bridge and tip with anteverted nostrils, mild midfacial hypoplasia, long, smooth philtrum, thin upper lip vermillion, small, widely spaced teeth, and flat occiput/microcephaly/brachycephaly.

Associated genes (1):
- TBL1XR1 (TBL1X/Y related 1): disease-causing germline mutation(s), PMID:26769062 PMID:21834056

Identifier: ORPHA:487825
Parent terms: is a Multiple congenital anomalies/dysmorphic syndrome-intellectual disability; is a Genetic multiple congenital anomalies/dysmorphic syndrome-intellectual disability
